Relations of Homo sapiens ZFHX3 in curated interaction databases, through Pathway Commons

ZFHX3 interacts with ACBD3 (BioGRID) [PMID 33961781]; AGR2 (BioGRID) [PMID 30575818]; ALKBH4 (IntAct/BioGRID) [PMID 23145062]; AR (BioGRID) [PMID 35785414]; ARF6 (BioGRID) [PMID 35844135]; AURKA (BioGRID) [PMID 28218735]; BCAR1 (BioGRID) [PMID 33001583]; BEND3 (BioGRID) [PMID 33961781]; BHLHE40 (IntAct/BioGRID) [PMID 32296183]; BTN2A1 (HPRD) [PMID 16189514]; CCS (BioGRID) [PMID 33961781]; CEP70 (IntAct/BioGRID) [PMID 32296183]; CHD3 (BioGRID) [PMID 28977666]; CHD4 (BioGRID) [PMID 28977666, 32744500, 33283408]; CIC (BioGRID) [PMID 29844126]; CNOT2 (IntAct/BioGRID) [PMID 32296183]; COPS6 (IntAct/BioGRID) [PMID 32296183]; CSTPP1 (IntAct/BioGRID) [PMID 32296183]; DCAF12 (BioGRID) [PMID 37689310]; DEUP1 (IntAct/BioGRID) [PMID 32296183]; EFHC2 (IntAct/BioGRID) [PMID 32296183]; ELAVL1 (BioGRID) [PMID 19322201]; ESR1 (IntAct/BioGRID) [PMID 31527615]; ESR2 (BioGRID) [PMID 29509190]; FEV (IntAct/BioGRID) [PMID 35140242].
ZFHX3 interacts with FOXL1 (IntAct/BioGRID) [PMID 35140242]; GATA2 (IntAct/BioGRID) [PMID 35140242]; GET3 (BioGRID) [PMID 33961781]; GOLGA2 (IntAct/BioGRID) [PMID 32296183]; GOLGA6L9 (IntAct/BioGRID) [PMID 32296183]; HDAC1 (BioGRID) [PMID 34709266]; HIVEP1 (BioGRID) [PMID 32296183]; HNF1B (IntAct/BioGRID) [PMID 35140242]; HNRNPL (BioGRID) [PMID 28611215]; KRT31 (IntAct/BioGRID) [PMID 32296183]; KRT34 (IntAct/BioGRID) [PMID 32296183]; KRT40 (IntAct/BioGRID) [PMID 25416956]; LDB1 (BioGRID) [PMID 35831314]; LHX2 (IntAct/BioGRID) [PMID 35140242]; LMNB2 (IntAct/BioGRID) [PMID 32296183]; LSM1 (BioGRID) [PMID 29395067]; MSX2 (IntAct/BioGRID) [PMID 32296183]; MTUS2 (IntAct/BioGRID) [PMID 32296183]; MYB (HPRD) [PMID 10318867]; MYC (IntAct) [PMID 21150319]; NFIX (IntAct/BioGRID) [PMID 35140242]; NINL (IntAct/BioGRID) [PMID 16189514]; NKX2-1 (BioGRID) [PMID 28192407]; NUP43 (BioGRID) [PMID 37689310]; PAX6 (IntAct/BioGRID) [PMID 35140242].
ZFHX3 interacts with PAX7 (IntAct/BioGRID) [PMID 35140242]; PAX9 (IntAct/BioGRID) [PMID 35140242]; PCDHGA9 (BioGRID) [PMID 33961781]; PHF21A (BioGRID) [PMID 34709266]; PHIP (BioGRID) [PMID 31753913]; PIAS3 (BIND/BioGRID/HPRD) [PMID 14715251]; PIBF1 (BioGRID) [PMID 32296183]; PICK1 (IntAct/BioGRID) [PMID 32296183]; POU2F1 (IntAct/BioGRID) [PMID 32296183]; POU6F2 (IntAct/BioGRID) [PMID 32296183]; PRKAB1 (BioGRID) [PMID 31900314]; PRPF40A (BioGRID/HPRD) [PMID 9171351]; RBM11 (IntAct/BioGRID) [PMID 32296183]; RCOR1 (BioGRID) [PMID 34709266]; RELA (BioGRID) [PMID 35831314]; SMAD3 (BioGRID) [PMID 35831314]; SNRNP40 (BioGRID) [PMID 37689310]; SOX2 (IntAct/BioGRID) [PMID 35140242]; SOX5 (IntAct/BioGRID) [PMID 35140242]; SOX6 (IntAct/BioGRID) [PMID 35140242]; SPECC1L (IntAct/BioGRID) [PMID 32296183]; STAT3 (BioGRID) [PMID 14715251]; TACC1 (IntAct/BioGRID) [PMID 32296183]; TBR1 (IntAct/BioGRID) [PMID 35140242]; TEAD1 (IntAct/BioGRID) [PMID 35140242].
ZFHX3 interacts with TGFBRAP1 (BioGRID) [PMID 33961781]; TIPARP (BioGRID) [PMID 35439318]; TLE3 (BioGRID) [PMID 37689310]; TLE5 (IntAct/BioGRID) [PMID 32296183]; TLX1 (IntAct/BioGRID) [PMID 35140242]; TLX2 (IntAct/BioGRID) [PMID 35140242]; TLX3 (IntAct/BioGRID) [PMID 35140242]; TRAF7 (BioGRID) [PMID 33961781]; TRIM25 (BioGRID) [PMID 22452784, 29117863]; TRIM27 (IntAct/BioGRID) [PMID 32296183]; TRIM54 (IntAct/BioGRID) [PMID 32296183]; TRIML2 (IntAct/BioGRID) [PMID 32296183]; TRPS1 (BioGRID) [PMID 33961781]; TTC23 (IntAct/BioGRID) [PMID 32296183]; USHBP1 (IntAct/BioGRID) [PMID 32296183]; VIRMA (BioGRID) [PMID 29507755]; VSX1 (IntAct/BioGRID) [PMID 35140242]; WRAP53 (IntAct/BioGRID) [PMID 26496610]; XRCC6 (BioGRID) [PMID 30585729]; ZFHX4 (BioGRID) [PMID 33961781]; ZNF620 (IntAct/BioGRID) [PMID 32296183].